Organism: Homo sapiens
Source: miEAA, miRTarBase mature

microRNAs (38):
- hsa-miR-103a-2-5p
- hsa-miR-1976
- hsa-miR-212-5p
- hsa-miR-3187-3p
- hsa-miR-3189-3p
- hsa-miR-335-5p
- hsa-miR-370-3p
- hsa-miR-3926
- hsa-miR-4435
- hsa-miR-4455
- hsa-miR-4633-5p
- hsa-miR-4701-5p
- hsa-miR-4731-3p
- hsa-miR-4768-5p
- hsa-miR-4801
- hsa-miR-491-3p
- hsa-miR-502-5p
- hsa-miR-532-5p
- hsa-miR-548s
- hsa-miR-5587-5p
- hsa-miR-574-5p
- hsa-miR-588
- hsa-miR-648
- hsa-miR-660-3p
- hsa-miR-6778-3p
- hsa-miR-6791-3p
- hsa-miR-6809-3p
- hsa-miR-6829-3p
- hsa-miR-6833-3p
- hsa-miR-6836-3p
- hsa-miR-6845-3p
- hsa-miR-6867-5p
- hsa-miR-6872-3p
- hsa-miR-6873-3p
- hsa-miR-6893-3p
- hsa-miR-8064
- hsa-miR-8069
- hsa-miR-8485

microRNA set: RAB3C
